Nr3c1 (nuclear receptor subfamily 3, group C, member 1)
Mus musculus, TFLink, small-scale evidence

Targets (19):
- Abcc2 (ATP-binding cassette, sub-family C member 2): chromatin immunoprecipitation assay, inferred by curator [GTRD, TRRUST]; PMID 21330447, 29087512, 27924024
- Brca1 (breast cancer 1, early onset): chromatin immunoprecipitation assay, inferred by curator [GTRD, TRRUST]; PMID 27924024, 29087512, 22328717
- Ccnd3 (cyclin D3): chromatin immunoprecipitation assay, inferred by curator [GTRD, TRRUST]; PMID 27924024, 29087512, 9154817
- Cdk4 (cyclin dependent kinase 4): chromatin immunoprecipitation assay, inferred by curator [GTRD, TRRUST]; PMID 27924024, 29087512, 9154817
- Cdk6 (cyclin dependent kinase 6): chromatin immunoprecipitation assay, inferred by curator [GTRD, TRRUST]; PMID 27924024, 29087512, 9154817
- Ch25h (cholesterol 25-hydroxylase): chromatin immunoprecipitation assay, inferred by curator [GTRD, TRRUST]; PMID 29087512, 27924024, 24755251
- Crh (corticotropin releasing hormone): chromatin immunoprecipitation assay, inferred by curator [GTRD, TRRUST]; PMID 10517666, 29087512, 27924024
- Fam89b (family with sequence similarity 89, member B): chromatin immunoprecipitation assay, inferred by curator [GTRD, TRRUST]; PMID 19463811, 10416832, 9521864, 16873444, 11971959, 27924024 and 1 more
- Hes1 (hes family bHLH transcription factor 1): chromatin immunoprecipitation assay, inferred by curator [GTRD, TRRUST]; PMID 29087512, 27924024, 10648599
- Nfkbia (nuclear factor of kappa light polypeptide gene enhancer in B cells inhibitor, alpha): chromatin immunoprecipitation assay, inferred by curator [GTRD, TRRUST]; PMID 29087512, 27924024, 12361720
- Npas4 (neuronal PAS domain protein 4): chromatin immunoprecipitation assay, inferred by curator [GTRD, TRRUST]; PMID 29087512, 27924024, 23020797
- Nr0b1 (nuclear receptor subfamily 0, group B, member 1): inferred by curator [TRRUST]; PMID 16857744, 29087512
- Pdhx (pyruvate dehydrogenase complex, component X): chromatin immunoprecipitation assay, inferred by curator [GTRD, TRRUST]; PMID 23274887, 29087512, 27924024
- Ptgs2 (prostaglandin-endoperoxide synthase 2): chromatin immunoprecipitation assay, inferred by curator [GTRD, TRRUST]; PMID 18650268, 29087512, 27924024
- Ptx3 (pentraxin related gene): inferred by curator [TRRUST]; PMID 18703503, 29087512
- Runx2 (runt related transcription factor 2): chromatin immunoprecipitation assay, inferred by curator [GTRD, TRRUST]; PMID 22422618, 29087512, 27924024
- Slc10a1 (solute carrier family 10 (sodium/bile acid cotransporter family), member 1): chromatin immunoprecipitation assay, inferred by curator [GTRD, TRRUST]; PMID 21330447, 29087512, 27924024
- Trim63 (tripartite motif-containing 63): inferred by curator [TRRUST]; PMID 29087512, 18612045
- Vdr (vitamin D (1,25-dihydroxyvitamin D3) receptor): chromatin immunoprecipitation assay, inferred by curator [GTRD, TRRUST]; PMID 20398752, 29087512, 27924024
